Organism: Candida albicans SC5314
Source: Candida Genome Database phenotype annotations

Genes whose perturbation gives this phenotype (1):
- CWT1 (Cwt1p): null, homozygous diploid, classical genetics, increased cell wall mannan PMID:13129622

Phenotype: chemical compound accumulation: increased (mannan)
Parent terms: is a chemical compound accumulation: increased
